Organism: Rattus norvegicus
Source: miEAA, GO Annotations indirect mature

microRNAs (3):
rno-miR-187-3p rno-miR-320-3p rno-miR-378a-3p

microRNA set: peptidyl-tyrosine autophosphorylation (GO:0038083)
